# G protein-coupled opioid receptor activity (GO:0004985)

Organism: Homo sapiens
Source: miEAA, GO Annotations indirect mature

microRNAs (42):
- hsa-miR-106b-5p
- hsa-miR-1237-5p
- hsa-miR-1292-3p
- hsa-miR-1295b-5p
- hsa-miR-184
- hsa-miR-1912-3p
- hsa-miR-3195
- hsa-miR-329-3p
- hsa-miR-362-3p
- hsa-miR-3689d
- hsa-miR-377-5p
- hsa-miR-3934-5p
- hsa-miR-3941
- hsa-miR-4488
- hsa-miR-455-3p
- hsa-miR-4697-5p
- hsa-miR-4783-5p
- hsa-miR-4789-5p
- hsa-miR-4804-5p
- hsa-miR-5008-3p
- hsa-miR-500b-3p
- hsa-miR-5090
- hsa-miR-552-3p
- hsa-miR-603
- hsa-miR-6086
- hsa-miR-6134
- hsa-miR-6499-3p
- hsa-miR-6516-5p
- hsa-miR-665
- hsa-miR-6737-3p
- hsa-miR-6768-5p
- hsa-miR-6775-5p
- hsa-miR-6798-5p
- hsa-miR-6805-5p
- hsa-miR-6807-5p
- hsa-miR-6840-3p
- hsa-miR-6851-5p
- hsa-miR-6880-5p
- hsa-miR-7157-3p
- hsa-miR-744-5p
- hsa-miR-7847-3p
- hsa-miR-8485
